Organism: Homo sapiens
Source: Enrichr library Rare Diseases GeneRIF ARCHS4 Predictions
Set type: genes associated with a disease
Resource: https://www.ncbi.nlm.nih.gov/gene/about-generif

Genes (200):
MMP2, XG, CIMAP1B, PDGFRB, VEGFC, NTN3, KERA, KANK2, MYL9, CLMP, PXDC1, COPZ2, FZR1, FAH, LAMB1, GGCX, PIK3R1, NR3C1, ECM2, PIP5K1B, C1R, RUFY1, GSTT1, CYBRD1, RHOA,
RECK, TNS2, MYOC, LAMA4, CALHM5, COL6A2, PLPP3, MRC2, KDELR3, USP40, ILK, SRPX, COL4A4, CIMAP1A, TNS1, SERPING1, AC004980.7, BIRC3, FMOD, AL109923.1, EPAS1, SSC5D, SYDE1, NR1D1, FGF10,
ABI3BP, ZBTB47, ADAM33, SLC39A13, E4F1, CCDC43, DPT, ARHGAP31, TIMP2, CAV1, PTGDS, DAB2, OR6L2P, PDGFC, SLC4A4, TGFBR2, PRRX2, MRGPRF, PEX39, SMIM3, CCN4, RCN3, RSU1, MGARP, GAS1,
LAMB2, ANO6, ANXA5, EHD2, PDCD1LG2, ADAMTS2, GSN, COL5A1, RP11-452D12.1, SAMD9L, JMJD8, LTBP2, MESP1, LCNL1, PODN, EMILIN1, RABGEF1, PCDHGA12, VASN, ZNF446, ITGBL1, COL16A1, KAZALD1, ZCCHC24, FBN1,
PLAC9, CLEC3B, IFFO1, TIGD5, CALD1, PTPRM, AJM1, JCAD, ZNF79, MSLNL, DDR2, SERPINF1, MOB1A, C1S, OLFML1, FSTL1, BEST1, RP4-816N1.8, WNT5B, LIMS1, ABLIM3, GALNT15, COL1A1, AQP1, CDH11,
PITX2, CTHRC1, RTEL1-TNFRSF6B, LRP1, GLIS1, KLF9, LOX, LGALS1, TLN1, TSPAN4, COL8A2, FGF7, ARHGDIA, TMEM114, SPARC, FKBP9, FBLN2, CCDC80, BGN, RCE1, SLC4A11, RRAS, COX20, PRRX1, CDH23,
TGFB1I1, ELK3, PCOLCE2, TGFBR3, KRT87P, HTRA1, B3GNT9, CD248, SRPX2, ADGRA2, CALU, H6PD, ACP4, HEG1, COL4A3, PRELP, NDNF, ISLR, FBLN5, MXRA8, NFATC4, SLC12A4, LOXL1, LRRC32, RP11-69H7.2,
PCOLCE, CRIM1, CA12, CFH, ARHGAP10, TPM4, EFEMP2, LEPROT, SORBS3, PARVA, CRTAP, LENEP, ITGB5, NNMT, NFKB1, ABCA6, HEXIM1, WFIKKN1, ANGPTL2, COL12A1, ATOH8, STOM, USP32P3, COL6A1, RP11-274B21.1

Gene set: Corneal dystrophy Fuchs endothelial 1
